HMX3 (H6 family homeobox 3)
Homo sapiens, DoRothEA, low-confidence levels D and E

Confidence scale: A (highest, curated) to E (lowest, predicted from motifs or co-expression)

Confidence E, positive mode of regulation (416):
A2M, ABCA10, ABCC4, ABI2, ABRAXAS1, ACBD6, ACTR8, ADAMTS20, ADD1, ADGRL2, ADH1A, ADIPOQ, AFAP1L2, AKR1C3, ALDOA, ALK, ALLC, ALS2, AMD1, ANAPC5, ANGPT1, ANKRD46, ANKS6, ANKZF1, ANXA10,
ARFGEF1, ARL8B, ASCL3, ATOX1, ATP13A3, ATP2B2, ATP6V1B1, ATP9B, AZIN2, BAAT, BCDIN3D, BDH1, BEST3, BID, BNIPL, BRD9, CAAP1, CABCOCO1, CACNA1C, CBFA2T2, CCDC146, CCDC150, CD302, CD320, CD40LG,
CDC25B, CDH12, CDH18, CDIN1, CDK11A, CDK11B, CDKAL1, CDR2L, CDS2, CELF1, CEP350, CER1, CERS6, CFAP299, CFAP69, CHD6, CHMP2B, CHRM5, CLASP1, CLCF1, CLEC4M, CNOT3, CNR1, CNTRL, COL27A1,
COQ8B, CORIN, CP, CPQ, CPS1, CRAMP1, CRB3, CSF1R, CSN3, CSPP1, CTDSPL2, CWH43, CYBB, CYLC1, CYP2B6, CYRIA, DAB1, DAGLB, DCAF4L1, DDX52, DECR1, DEFB116, DENND5B, DHRS7, DKK2,
DLX5, DMD, DNAH5, DNAJB7, DPAGT1, DPH1, EDN1, EIF3B, ELF3, ELL2, ELMO2, ENPP2, EPN1, ERBB3, ERCC5, ERG, ERMARD, FABP2, FAM135A, FAM53C, FAR2, FBXL13, FCER1A, FCGR3A, FCGR3B,
FCRL6, FER, FGF7, FOXP1, FPR3, FREM1, FRMD1, FUT4, GABRA1, GALNT11, GALNT15, GAPVD1, GAS2L3, GHR, GIGYF2, GLB1L3, GLOD4, GMNC, GPATCH2, GPCPD1, GPR18, GRIP1, H4C12, HDAC8, HEATR6,
HMCN1, HNRNPU, HPR, HSD11B1, HSP90AB1, ICE2, IDH3A, IDS, IFNAR1, IFT88, IL11RA, IL16, IL23R, IMMT, IPCEF1, ISCU, IVNS1ABP, KBTBD7, KCNA3, KCNMB2, KDELR2, KDM5A, KDR, KIF20B, KIF26A,
KIF4B, KLHL2, KLHL23, KLRC2, KLRC3, KLRF1, KRT84, KRTAP1-3, KRTAP2-3, KTI12, LCE2D, LINC03041, LMBRD2, LNX1, LPAR1, LPAR3, LRRCC1, LSM12, LYPD8, MACC1, MACF1, MAGEE1, MAP3K7CL, MAPK8, MARCKS,
MARF1, MARK3, MASP1, MEI1, MGAM, MIA2, MRPL27, MSANTD3, MSRA, MTIF3, MYLK4, MYO18A, NAALADL2, NBAS, NBPF11, NBPF20, NBPF9, NCOA7, NEK9, NF1, NFKBIE, NHLRC2, NHLRC3, NPHP4, NRAS,
NRG1, NT5C1B-RDH14, NUAK2, OMA1, OPN1MW, OR10C1, OR10H3, OR11G2, OR51A4, OR52N4, OR6C3, OR6C68, OR7E24, OSBPL10, PAK3, PAQR8, PCDH11Y, PCDH15, PCDHB13, PCED1B, PCYT1B, PDE7B, PDS5A, PHF20L1, PHF3,
PIWIL4, PKD1L2, PLCZ1, PPDPFL, PPM1J, PPP4R3B, PPP6R2, PRAMEF13, PRKCH, PROSER1, PRPSAP2, PRR30, PRSS58, PSME4, PSMF1, PSMG1, PTCH1, PTGES2, PTGFR, PYROXD2, RAB9B, RABGGTB, RABIF, RANBP3L, RANGRF,
RAX2, RBBP8, RBM33, RCC2, RFX4, RIMS2, RIPK1, RIPPLY2, RNF122, RNF17, RPS4Y1, RTN4, S100PBP, SAA2, SAA2-SAA4, SAMD11, SAMD14, SART3, SASH1, SCARA5, SCGN, SCLT1, SCN2A, SCN5A, SEPHS1,
SERINC5, SERPINB9, SERPINI2, SHKBP1, SHOC2, SLC25A19, SLC25A37, SLC30A4, SLC30A5, SLC6A2, SMAD7, SMC5, SMIM29, SNCA, SNTG1, SOAT1, SORBS2, SP5, SPATA12, SPATA20, SPATA7, SPINK9, SRI, SRPRB, SRSF3,
STIP1, STK39, STT3A, STUM, SVOPL, SYNE2, SYTL4, SZRD1, TANC1, TAOK1, TAS2R9, TBC1D32, TCEAL8, TCN1, TECRL, TEK, TENM2, TEP1, TESK2, TESPA1, TEX14, TEX30, THOC2, TIMD4, TINAG,
TJP1, TLE4, TLL1, TLN2, TLR8, TMC1, TMCO4, TMEM107, TMEM109, TMEM132B, TMEM156, TMEM244, TMEM62, TNFRSF19, TNFSF15, TNIP3, TNRC6B, TOMM34, TP63, TRDMT1, TRIM10, TRIM22, TRIML2, TRIQK, TSHZ1,
TTLL5, TUSC3, U2AF1, UBAP2, UBE2E1, UBTF, UQCRHL, USP17L1, USP17L2, USP17L3, USP17L4, USP17L7, USP17L8, USP30, UTY, VAMP4, VEPH1, WDFY3, WDR11, XCL1, XCL2, XG, XPNPEP3, XPOT, YY1AP1,
ZBTB9, ZC3H12C, ZC3H12D, ZFP37, ZHX3, ZMYM2, ZNF136, ZNF235, ZNF558, ZNF569, ZNF592, ZNF620, ZNF644, ZNF662, ZNF844, ZSWIM2
